# negative regulation of extracellular matrix assembly (GO:1901202)

Organism: Homo sapiens
Source: miEAA, GO Annotations mature

microRNAs (1):
hsa-miR-29b-3p
